GO term: regulation of protein modification process
Species: Mus musculus
Database: Gene Ontology annotations
Description: Any process that modulates the frequency, rate or extent of the covalent alteration of one or more amino acid residues within a protein.
Identifier: GO:0031399
Parent terms: is a regulation of protein metabolic process
Regulates: regulates protein modification process
Child terms with annotated genes: regulation of protein phosphorylation (718); regulation of protein glutathionylation (1); negative regulation of protein modification process (325); positive regulation of protein modification process (594); regulation of protein deacetylation (26); regulation of peptidyl-lysine crotonylation (1); regulation of post-translational protein modification (243); regulation of protein acetylation (16); regulation of protein lipidation (10); regulation of peptidyl-cysteine S-nitrosylation (3); regulation of protein geranylgeranylation (1)
Aspect: biological process
Further genes annotated only to more specific terms: 969
Evidence codes: IBA biological aspect of ancestor; IEA electronic annotation; ISO sequence orthology

Genes annotated directly (3):
- Hhatl (hedgehog acyltransferase-like): involved in, IBA
- Ehmt2 (euchromatic histone lysine N-methyltransferase 2): involved in, ISO
- Sqstm1 (sequestosome 1): involved in, IEA
